# nonsyndromic deafness

Organism: Xenopus tropicalis
Source: Alliance of Genome Resources disease annotations
Evidence codes: IEA electronic annotation

An auditory system disease that is associated with permanent hearing loss caused by damage to structures in the inner ear and/or the middle ear, which is not associated with other signs and symptoms.

Associated genes (10):
- alg10 (ALG10, alpha-1,2-glucosyltransferase): implicated via orthology, IEA based on Alg10 (Mmu)
- dync2h1 (dynein, cytoplasmic 2, heavy chain 1): implicated via orthology, IEA based on btv (Dme)
- gjb2 (gap junction protein beta 2): implicated via orthology, IEA based on gjb8 (Dre)
- iqgap3 (IQ motif containing GTPase activating protein 3): implicated via orthology, IEA based on iqgap3 (Dre)
- lrp5 (LDL receptor related protein 5): implicated via orthology, IEA based on lrp5 (Dre)
- mettl13 (methyltransferase 13, eEF1A N-terminus and K55): implicated via orthology, IEA based on METTL13 (Hsa)
- mto1 (mitochondrial tRNA translation optimization 1): implicated via orthology, IEA based on MTO1 (Sce)
- ppip5k2 (diphosphoinositol pentakisphosphate kinase 2): implicated via orthology, IEA based on Ppip5k2 (Mmu)
- tbc1d24 (TBC1 domain family member 24): implicated via orthology, IEA based on TBC1D24 (Hsa)
- wfs1 (Wolfram syndrome 1 (wolframin)): implicated via orthology, IEA based on Wfs1 (Mmu)

Further genes annotated to more specific terms (152):
osbpl2, diablo, tmc1, tmem132e, diaph1, pcdh15, s1pr2, aifm1, gpr156, diaph2, cdc14a, clic5, stx4, LOC100498521, tnc, cdh23, otof, strc, smpx, pde1c, trpv4, pnpt1, slc26a5, bdp1, LOC100491706,
LOC100486915, ceacam8l, ror1, acta1, myo7a, rdx, lhfpl4, cib2, foxi1, otoa, trrap, actc1, loxhd1, clrn2, gipc3, XB5918805, slc17a8, eps8l2, tmprss3, LOC100494817, pou3f4, pdzd7, cabp2, wbp2, six1,
epha10.2, trpv4l, col4a6, nlrp12, atoh1, minar2, otog, pjvk, gab1, LOC100493418, spns2, crym, thoc1, marveld2, met, tprn, syne4, afg2b, slc44a4, slc26a4l, nlrp3l, MGC75582, myo3a, actg1, atp6v1b1,
hgf, myh9, mcm2, p2rx2, lhfpl3, gsdme, kcnq4, whrn, acta2, kitlg, cldn6.2, adcy1, prps1, ripor2, tmem43, grhl2, grxcr2, esrrb, pls1, actb, serpinb6, slc26a4, rest, tspear, homer2,
otogl, pkhd1l1, tbl1x, eya4, trpv4l.3, dmxl2, abcc1, ush1c, coch, gjb3, esrp1, grap, tomt, scd, trpv4l.2, slc12a2, prpsap1, diaph3, dcdc2, cldn14, gas2, mpzl2, prpsap2, trmu, atp11a,
lmx1a, tecta, ccdc50, LOC100493774, nars2, usp48, kcnj10, elmod3, greb1l, grxcr1, triobp, grb2, tmie, acta4, espn, pi4kb, myo6, cldn6, ptprq, kars1, cd164l2, eps8, cdc14b, LOC108644478, pou4f3,
tmtc4, map1b

Identifier: DOID:0050563
Synonyms: isolated deafness; Nonsyndromic Hearing Impairment; Nonsyndromic Hearing Loss; nonsyndromic hearing loss and deafness; undifferentiated deafness
Parent terms: is a Deafness
Child terms with annotated genes: autosomal dominant nonsyndromic deafness (74); autosomal recessive nonsyndromic deafness (87); X-linked nonsyndromic deafness (7); drug-induced hearing loss (1); Y-linked deafness (1)
